Testicular Adrenal Rest Tumor
Homo sapiens, Harmonizome dataset DisGeNET Gene-Disease Associations

Link: https://www.disgenet.org/browser/0/1/0/C4476786
Set type: disease
Association: gene-disease associations curated from genetic association studies
Measurement: genetic association by data aggregation from genome-wide association and other genetic association studies

Genes (8):
CYP11A1, MC2R, MRAP, NLRP3, NNT, POMC, STAR, TXNRD2
